Organism: Caenorhabditis elegans
Source: Alliance of Genome Resources disease annotations
Evidence codes: IEA electronic annotation

Associated genes (44):
- alh-1 (Aldehyde dehydrogenase domain-containing protein;aldehyde dehydrogenase (NAD(+))): implicated via orthology, IEA based on Aldh2 (Rno); IEA based on ALDH2 (Hsa)
- alh-2 (Aldehyde dehydrogenase domain-containing protein): implicated via orthology, IEA based on ALDH2 (Hsa); IEA based on Aldh2 (Rno)
- arr-1 (Beta-arrestin arr-1): marker via orthology, IEA based on ARRB2 (Hsa)
- asp-15 (Peptidase A1 domain-containing protein): marker via orthology, IEA based on Ren (Rno)
- asp-17 (Aspartic protease 17): marker via orthology, IEA based on Ren (Rno)
- asp-4 (Aspartic protease 4): marker via orthology, IEA based on Ren (Rno)
- asp-7 (Peptidase A1 domain-containing protein): marker via orthology, IEA based on Ren (Rno)
- C05C9.1 (BPI2 domain-containing protein): marker via orthology, IEA based on Lbp (Rno)
- C06E8.5 (Lipid-binding serum glycoprotein C-terminal domain-containing protein): marker via orthology, IEA based on Lbp (Rno)
- cah-6 (Carbonic anhydrase): marker via orthology, IEA based on Ca3 (Rno)
- cpr-1 (Gut-specific cysteine proteinase): marker via orthology, IEA based on Ctsb (Rno)
- cpr-2 (Peptidase C1A papain C-terminal domain-containing protein): marker via orthology, IEA based on Ctsb (Rno)
- cpr-3 (Cathepsin B-like cysteine proteinase 3): marker via orthology, IEA based on Ctsb (Rno)
- cpr-4 (Cathepsin B-like cysteine proteinase 4): marker via orthology, IEA based on Ctsb (Rno)
- cpr-5 (Cathepsin B-like cysteine proteinase 5): marker via orthology, IEA based on Ctsb (Rno)
- cpr-6 (Cathepsin B-like cysteine proteinase 6): marker via orthology, IEA based on Ctsb (Rno)
- cpr-8 (Peptidase C1A papain C-terminal domain-containing protein): marker via orthology, IEA based on Ctsb (Rno)
- cpr-9 (Peptidase C1A papain C-terminal domain-containing protein): marker via orthology, IEA based on Ctsb (Rno)
- cpt-1 (carnitine O-palmitoyltransferase): marker via orthology, IEA based on Cpt1a (Rno)
- daf-16 (Forkhead box protein O): marker via orthology, IEA based on FOXO1 (Hsa)
- exc-14 (RING-type domain-containing protein): marker via orthology, IEA based on BIRC3 (Hsa)
- F01G10.10 (BPI2 domain-containing protein): marker via orthology, IEA based on Lbp (Rno)
- F32H5.1 (Peptidase C1A papain C-terminal domain-containing protein): marker via orthology, IEA based on Ctsb (Rno)
- fkb-6 (peptidylprolyl isomerase): marker via orthology, IEA based on FKBP5 (Hsa)
- gldi-2 (EGF-like domain-containing protein): marker via orthology, IEA based on LDLR (Hsa), Ldlr (Rno)
- hmgr-1 (3-hydroxy-3-methylglutaryl coenzyme A reductase): marker via orthology, IEA based on Hmgcr (Rno)
- klf-1 (Kruppel-like factor 1): marker via orthology, IEA based on Klf5 (Rno)
- nhr-114 (Nuclear hormone receptor 114): marker via orthology, IEA based on Nr1h3 (Rno) | implicated via orthology, IEA based on Nr1h3 (Rno)
- nhr-274 (NR LBD domain-containing protein): implicated via orthology, IEA based on Nr1h3 (Rno) | marker via orthology, IEA based on Nr1h3 (Rno)
- octr-1 (G-protein coupled receptors family 1 profile domain-containing protein): marker via orthology, IEA based on ADRA2A (Hsa)
- paqr-1 (Adiponectin receptor protein 1;Progestin and adipoQ receptor-like protein 1): marker via orthology, IEA based on Adipor2 (Rno)
- paqr-2 (Adiponectin receptor protein): marker via orthology, IEA based on Adipor2 (Rno)
- sbp-1 (Processed sterol regulatory element binding protein sbp-1): marker via orthology, IEA based on Srebf1 (Rno), Srebf2 (Rno)
- scav-1 (SCAVenger receptor (CD36 family) related): marker via orthology, IEA based on Scarb1 (Rno)
- scav-3 (Sensory neuron membrane protein 2): marker via orthology, IEA based on Scarb1 (Rno)
- sod-2 (Superoxide dismutase): marker via orthology, IEA based on Sod2 (Rno)
- sod-3 (Superoxide dismutase): marker via orthology, IEA based on Sod2 (Rno)
- srp-2 (Serpin domain-containing protein): marker via orthology, IEA based on Serpine1 (Rno)
- sta-1 (Signal transducer and activator of transcription 1): marker via orthology, IEA based on Stat4 (Rno)
- T19C3.5 (LBP/BPI/CETP family protein): marker via orthology, IEA based on Lbp (Rno)
- tol-1 (TIR domain-containing protein): marker via orthology, IEA based on Tlr4 (Rno)
- W03F9.4 (Choline/carnitine acyltransferase domain-containing protein): marker via orthology, IEA based on Cpt1a (Rno)
- W07B8.4 (Peptidase C1A papain C-terminal domain-containing protein): marker via orthology, IEA based on Ctsb (Rno)
- zoo-1 (Tight junction protein ZO-1): marker via orthology, IEA based on Tjp1 (Rno)

Disease: metabolic dysfunction and alcohol associated liver disease
A steatotic liver disease characterized by at least one of five specified cardiometabolic risk factors and elevated alcohol consumption. This disease is distinguished from MASLD by increased alcohol consumption and from ALD by the evidence of one or more of the specified cardiometabolic risk factors. The five cardiometabolic risk factors are: (1) higher than normal body mass index or waist circumference; (2) higher than normal serum glucose or glycated hemoglobin level, or type 2 diabetes; (3) higher than normal blood pressure or hypertensive treatment; (4) higher than normal plasma triglycerides or lipid lowering treatment; and (5) lower than normal plasma high-density lipoprotein cholesterol.
Identifier: DOID:0070508
Synonyms: Alcoholic Fatty Liver; alcoholic steatohepatitis; metabolic dysfunction and alcohol related liver disease; MetALD
Parent terms: is a alcohol-associated liver disease; is a steatotic liver disease
